Organism: Homo sapiens
Source: ChEA3 tissue library, fibroblast
Content: genes co-expressed with the factor in samples of this tissue

Co-expressed genes (300):
AGMAT, CIBAR1P2, CATIP, GLRA3, ACKR2, CD28, RP11-44F14.1, PIGR, PLIN5, MTCO1P25, NCMAP, TMEM213, MTCO1P2, ACSM3, SV2C, RNF222, ACSL6, PDCD6IPP2, CRX, MS4A7, FAM180B, MPIG6B, MTND1P10, NUCLEOLINP1, TCERG1L,
RP5-961K14.2, SULT2A1, AC016712.1, GNG4, RGR, DNAH2, FBXL18, METTL15, VENTXP4, RHOH, ZRSR2, SULT2B1, RP5-1000K24.2, ZNF665, SLC27A5, VAV1, ZNF774, ELMO1, FRMD4B, PLA2G2C, CYP3A43, AP006285.1, AP006285.2, CRTAM, ODCP,
PIWIL2, RPS6P20, CDH7, AL353898.1, APOA2, CATSPERG, RP11-730A19.5, RP4-701O16.5, LRRC43, NDST4, PKD2L2, AL354828.2, ZNF793, RP11-169L17.3, FCAR, GVINP1, CYP4F11, FCRL2, GSDMB, FBXW10, TMC4, CD160, CD22, IAPP, DELEC1,
RPL9P28, ABCA13, AC156455.2, VWC2, FLJ42102, RP5-1198O20.5, MTND4P30, BCRP2, YWHAQP5, FUT2, FAM216B, GSDMC, SLC26A8, AC005176.2, ERVMER34-1, AC110926.4, CTD-2014N11.1, MRPS5, BNIP3P1, FAM9C, ZNF440, AC093698.1, ANKRD23, RIC3, KLHL32,
SLC4A1APP1, CEACAM1, ZNF713, RP11-627K11.1, AC012454.4, DYDC1, SLC36A3, ATP6V0D2, CEACAM19, RP11-382D8.5, ESYT3, ARL11, ABCG5, FAM227A, ATP1A4, HTN3, TMPRSS4, CWC25, RP11-568K15.1, HNRNPA1P3, ADAM1B, FAM153B, MAGEB3, TF, CA14,
MEIOC, OTOA, HBD, DNASE1L3, GPX6, RIMS2, TLCD3B, CTB-167G5.6, TMED5, GPR141, CLEC7A, ZC3H12D, CFAP97D1, RP11-455G16.1, TLR7, CYP8B1, RP11-12A20.7, CARD14, CDIN1, CCDC198, ODAPH, TERF2, SIRPB2, SSX7, CHST6,
ZNF580, XPNPEP3, RP11-586D19.1, SLCO2B1, NDUFA7, ZNF530, OLA1P2, SEMA5A, STAP2, PCDHA9, MKRN9P, RP11-266L9.1, CFAP92, DIRAS2, LY9, AP1S3, SLC52A1, SCARF1, MYH7B, IHO1, AC005281.1, TEX11, SLC1A6, SCAMP1, SAG,
LRRN2, PHACTR1, TBX6, IL10, RPS6KA5, RP11-294O2.1, DNAJC27, UGT1A1, RP11-257K9.8, ZBTB8B, CYP2B7P, SPN, MAP3K15, HSPE1P27, NSUN3, ASPA, CLEC3A, B3GNT6, PSPN, IGHVII-20-3, SLC14A2, ADH4, SOCS7, SPDYE10, HAMP,
TTPA, NOTCH4, PPP5D1P, NLRC3, LRRC37A5P, ELOCP33, CREG2, TCF23, NSMCE1, NEK2, RSPH10B2, ZNHIT3, RP11-461G12.2, RPL24P2, Z97634.3, AP003068.18, NPFFR1, ELF3, KIR3DX1, STRC, RSPH10B, ZNF321P, CTCFL, DRC8, RP11-1348G14.1,
ZNF383, LRG1, CCL22, NOS1, CYP1A2, RP11-515E23.1, ZNF430, CEACAM22P, AARD, CLEC4M, SPMIP5, IKZF3, RP11-333E13.4, INGX, ZNF19, PPP1R14D, CTD-3105H18.14, CCNB3P1, SPDYE11, FRMPD3, TSEN2, IQCN, QPCTL, TRPM8, DGKA,
FAM221A, ALDH16A1, RP11-551L14.4, SH2D3A, SLC13A4, ZDHHC8BP, RP11-33O4.2, PRAM1, CFAP221, TRMT9B, BCAS3, HLA-DOA, STAC2, PRSS40A, RPL10P3, PCF11, AC074141.3, SPDYE9, SLC15A4, SCN1A, LGI1, SEC14L4, SRARP, NECTIN4, C1orf210,
CXCR2, RP11-365F18.3, CELA2A, ELOVL7, WNT9B, TAF8, STK32A, TLR5, PRR19, MTERF4, PRR13, HYAL4, SLC24A4, SLC36A2, ZNF283, RPL35P5, METTL2B, DGKB, DMKN, APOBEC3A, NLRP12, FOXL2NB, TNFRSF9, RASSF6, DNAH17

Transcription factor: MLXIPL (MLX interacting protein like)
